# m1Lim (VL) part of the periaqueductal gray

Organism: Mus musculus
Source: Enrichr library Allen Brain Atlas
Set type: genes expressed above or below the brain average in a brain structure
Resource: http://www.brain-map.org/

Up-regulated or higher (301):
Abcb10, Acss2, Actl7b, Adam2, Adamts3, Adgrv1, Adra2b, Adss1, Ak7, Aldh1l1, Aldoc, Ampd2, Amtn, Ang, Ankrd24, Ankrd55, Anxa10, Ap2m1, Arl10, Arrb2, Ascl1, Asl, Asnsd1, Atg16l2, Auh,
Baiap3, Bbs4, Bcas1, Bend6, Bex3, Bmp4, Bnc2, C1ORF189, C1ql2, C4ORF46, C5ORF42, C9ORF9, Cachd1, Cacna2d2, Calcr, Carmil3, Cartpt, Casp8, Castor2, Ccdc78, Ccl28, Cd83, Cdc14b, Cdc7, Cdhr2,
Cdhr4, Cetn1, Cfi, Cgn, Chaf1b, Chat, Clasp1, Cldn7, Clgn, Col11a1, Col16a1, Col4a2, Cops6, Crat, Crebl2, Crebzf, Cryba1, Cstb, Cstf2, Cth, Cubn, Cul4b, Cxcl2, Cxcl5, Cygb,
Dand5, Ddc, Ddx4, Ddx60, Dgcr2, Dgkq, Disp1, Dmbx1, Dnajc27, Doc2a, Drc3, Dync2h1, Ebf1, Ece2, Eml2, En1, Endod1, Entpd1, Epha8, Ephb1, Espnl, Esrrb, Exd1, FAM127C, Fam149a,
Fam170a, Fam3c, Fam89a, Fbxo10, Fcrl1, Fign, Flot2, Fn3k, Foxj1, Ftmt, Gch1, Gem, Glrb, Gmps, Got1l1, Gpr183, Grem2, Grin2d, Gsto2, H2ac15, Hcrtr1, Hectd2, Hexd, Hexim2, Hjurp,
Hltf, Hoxb13, Hspe1, Hycc2, Icmt, Il27ra, Inpp5f, Invs, Irak3, Irf6, Irx2, Iscu, Itgad, Kcnk9, KIAA0930, KIAA1024L, Klhdc10, Klhl1, Lamp3, Lefty2, Lgi3, Limk1, Liph, Lmln, Lmo1,
Lpin1, Lrr1, Lrrc24, Lrrc43, Lrrc47, Lrrc61, Ltbp3, Map3k4, Map4k2, Ebf3, Mapt, Mastl, Mboat1, Med1, Micos10, Mmp27, Mob3a, Mpl, Mrpl35, Msc, Msto1, Mtmr2, Mybph, Nap1l3, Ndufa6,
Neurl2, Neurog1, Nexn, Nipal3, Nme5, Nol7, Nova1, Npas1, Nrg3, Nrsn2, Nsmaf, Nsun6, Ogfod1, Opalin, Oprl1, Or10q1, Or1j1, Pafah1b3, Pcdh11x, Pcdhac1, Pcnp, Pdxk, Peg10, Phb1, Phlpp2,
Pi15, Pigl, Pip5kl1, Plcxd3, Plekhb2, Pmvk, Pnoc, Pnpla6, Podxl2, Polr2m, Postn, Ppie, Ppil6, Ppm1a, Ppm1n, Prdx6, Prkra, Prmt2, Prr18, Prss21, Pwwp3a, Qrfpr, Rab11a, Rab34, Rassf1,
Rcan3, Renbp, Rfx7, Rhoj, Rit2, Rnd1, Rnd2, Rpl30, Rragb, Rtel1, Cd36, Scgb3a2, Setx, Sfn, Sh2d7, Slc12a2, Slc17a6, Slc18a2, Slc24a4, Slc6a11, Slc6a4, Slc8a3, Slco4c1, Sncg, Snrpd2,
Sntb2, Acat2, Spata18, Spin4, Spink1, Sri, Stag3, Steap2, Stx16, Taar5, Tas2r146-ps1, Tcf7l2, Th, Tm2d3, Tm4sf1, Tm4sf20, Tmem145, Tmem154, Tmem192, Tmem67, Tmx1, Tmx4, Tprg1l, Trim66, Trpm1,
Tspan6, Ttpa, Tubgcp3, Ubap2, Ube2j1, Ubfd1, Ubl4b, Ucn, Ugdh, Ugt2a2, Ulk4, Unc5cl, Vav1, Vmo1, Vwa3a, Vwa5b2, Wwp2, Xrcc3, Zbtb11, Zbtb2, Zfp521, ZNF23, ZNF267, ZNF358, ZNF483,
ZNF726

Down-regulated or lower (300):
Abhd5, Acer1, Acot9, Acsl4, Adam20, Adgra2, Adgre1, Alkbh1, Alox12, Alox5ap, Amdhd2, Armc7, Asb11, Atad5, Atp10a, Atp6v0a4, Atp6v0d2, B3gnt2, Barhl1, Bcl2l10, Bcl2l11, Bcl7c, Bcl9l, Blvrb, Brpf3,
Bub1, C11ORF24, C14ORF79, C19ORF25, C1ORF56, C20ORF24, C2ORF68, C2ORF80, C4ORF51, C7ORF31, C8ORF74, Calml4, Cav2, Cav3, Ccdc122, Cchcr1, Ccnb1, Ccr5, Cd22, Cd28, Cd86, Cep192, Cep57l1, Cfd, Cgrrf1,
Chml, Chmp2b, Chrng, Ciao3, Cinp, Cldn8, Cnksr2, Cntd1, Cntf, Commd1, Cox7a1, Cripto, Csf3, Ctsz, Cuzd1, CYP3A5, CYP3A7, CYP4A11, CYP4A22, DAZ2, Ddah2, Degs2, Hrh2, Diaph3, Crp,
Dpep1, DUSP13, Dzip1l, Ehd2, Elovl3, Ermap, Ern1, Faim, FAM90A1, Fancb, Fbxo17, Fbxo6, Fbxw4, Fbxw9, Fcer1a, Fcmr, Fezf1, Fgf8, Fgfbp3, Fndc3b, Foxf1, Foxo1, Foxr1, Frzb, Fscn3,
Fuz, Gbp4, Gcm1, Gcnt2, Gpr119, Gpr45, Gpx1, Gsg1l, Gstm4, Gstm5, Guca1b, Habp2, Has1, Hbp1, Hdac9, Heatr6, Heph, Hgfac, Hivep3, Hpse, Hrh4, Hsd3b1, Hspb2, Hyal3, Hyal4,
Ifi35, Ifnb1, Igfbp1, Il17ra, Il18, Insrr, Ipmk, Islr, Itga5, Itgb3bp, Izumo1, Kcns2, Kcnv1, Kctd21, KIAA1804, Klhl15, Kng1, Kprp, Krt1, Krt24, Krt28, Lclat1, Lcmt2, Lin54, Lipf,
Lipg, Llph, Lrp10, Lrrc58, Lrriq3, Lsm2, Ly6g5b, Lyl1, Magt1, Manbal, Matn1, Matn2, Mbl2, Mc1r, Mertk, Mettl22, Mgst1, MMP23B, Mmp28, Mmrn1, Mob1b, Mpzl2, Ms4a5, Msh4, Pip,
Mstn, Mthfd1l, Muc13, Mybpc2, Mybpc3, Myl2, Mylip, Myoz1, Naalad2, Nat8, Ndp, Nek5, Nlrx1, Nmt2, Nop16, Nppc, Nr2c2ap, Nras, Nuf2, Oip5, Oplah, Or4d5, Or8i2, Or9a2, Orc5,
Pard3b, Pcdh8, Pcdhga3, Pcdhga6, Pde6a, Phf21b, Pnrc2, Polr2g, Polr3e, Ppat, Ppfia2, Ppp1r3g, Prelid2, Prkaa2, Prkab1, Prmt6, Proc, Prrx1, Psmd8, Qrfp, Rasl11b, Rbm44, Rbp1, Rbp3, Rem2,
Rfesd, Rgs12, Rhoh, Ripor3, Rnf139, Rnf182, Rnf2, Rnf20, Rpa3, Rpia, Rpl18a, Rrp36, Rtl3, Sds, Sec16b, Septin6, Serpinb7, Sgca, Sh3bgrl, Shb, Sil1, Sim1, Ska1, Slc22a12, Nat2,
Slc4a11, Smarcad1, Sorcs2, Sp6, Srpx, Strc, Stx2, Stxbp2, Sult1b1, Sycp2, Tab2, Tas2r139, TAS2R41, Tdrd3, Tex12, Tg, Tgfb1i1, Tiam2, Tm2d2, Tm4sf4, Tmem101, Tmem202, Tmem39b, Tnfaip8l1, Tns4,
Tox3, Trib1, Trim47, Txndc2, Ubxn6, Ucp1, Uevld, UGT2B10, Umod, Unc5c, Uqcrq, Vcl, Vnn1, Vsig10, Wee2, Wnt3, Xpa, Yipf7, Zbtb35, Zbtb44, Zcchc3, Zdhhc18, Zfp518a, Zfpl1, ZNF362
